Highly expressed in Bone marrow mesenchymal stem cell
Homo sapiens, miEAA, Cellular miRNAome Highly expressed mature

microRNAs (11):
hsa-let-7a-5p, hsa-miR-10b-5p, hsa-miR-22-3p, hsa-miR-191-5p, hsa-miR-21-5p, hsa-miR-143-3p, hsa-miR-127-3p, hsa-miR-26a-5p, hsa-miR-27a-3p, hsa-miR-10a-5p, hsa-miR-100-5p
